# aspartate kinase activity

Organism: Aspergillus nidulans FGSC A4
Source: Gene Ontology annotations
Aspect: molecular function
Evidence codes: IBA biological aspect of ancestor; IEA electronic annotation

Catalysis of the reaction: L-aspartate + ATP = 4-phospho-L-aspartate + ADP + H+.

Genes annotated directly (1):
- ANIA_08859 (aspartate kinase): enables, IBA; IEA

Identifier: GO:0004072
Parent terms: is a phosphotransferase activity, carboxyl group as acceptor; is a amino acid kinase activity
